# autosomal dominant intellectual developmental disorder 39

Organism: Drosophila melanogaster
Source: Alliance of Genome Resources disease annotations
Evidence codes: IEA electronic annotation

An autosomal dominant intellectual developmental disorder that has material basis in an autosomal dominant heterozygous mutation in the MYT1L gene on chromosome 2p25.3.

Associated genes (1):
- CG43689 (uncharacterized protein): implicated via orthology, IEA based on MYT1L (Hsa), Myt1l (Mmu)

Identifier: DOID:0070069
Synonyms: autosomal dominant mental retardation 39; autosomal dominant mental retardation 39, and obesity; autosomal dominant non-syndromic intellectual disability 39; INTELLECTUAL DISABILITY, AUTOSOMAL DOMINANT 39; MRD39; MYT1L-RELATED CONDITION
Parent terms: is a autosomal dominant intellectual developmental disorder
